Gene list: PMC7782476-41467 2020 20434 MOESM7 ESM.xlsx-KLF14 String Interactions-Node2 KLF14
Species: Homo sapiens
Database: Enrichr library Rummagene transcription factors
Study: PMC7782476
Set type: gene sets mined from supplementary tables of open-access papers
Resource: https://rummagene.com/

Genes (143):
ADAMTS9, ADCY5, ADIPOQ, AGMO, AGPAT5, AKAP9, AKT2, AMER3, ARAP1, ARCN1, ARID4B, AURKA, AXIN2, C2CD4A, C2CD4B, CCP110, CDC123, CDC20, CDK1, CDKAL1, CEBPB, CEP135, CEP152, CEP63, COG2,
COPA, COPB1, COPB2, COPE, COPG1, COPG2, COPZ1, CPAP, CREBBP, CTLA4, CTNNB1, DEGS1, DEGS2, DGKB, DUSP9, EGF, ELOVL2, ELOVL5, EP300, FABP4, FADS2, FHL2, FOXP3, FTO, GCG,
GNPNAT1, GRB2, HDAC1, HDAC2, HDAC3, HHEX, IDE, IFNG, IGF1, IGF1R, IGF2BP2, IL2, IL2RA, ING2, INS, INSR, IRS1, IRS2, JAK2, JAZF1, KCNE1, KCNE2, KCNE3, KCNJ2, KCNQ1,
KIF11, KIF14, KIF20A, KIF4A, KIF4B, KLF14, LEP, MAPK14, MAPK8, MKLN1, MTNR1B, MTOR, MXD1, NCOA1, NCOA2, NCOR1, NCOR2, NFATC2, NLK, PDX1, PGM3, PHF12, PIK3R1, PIK3R2, PLIN1,
PLK1, PLK4, PPARG, PPARGC1A, PRC1, PTPN1, PTPN11, R3HDML, RPS6KB1, RXRA, RXRB, RXRG, SAP130, SAP30, SAP30L, SFMBT1, SH2B2, SH3GLB2, SHC1, SIN3A, SLC30A8, SOCS3, SPTLC1, SPTLC3, SPTSSA,
SPTSSB, STIL, SUDS3, TCF7L2, THADA, TLE1, TLE4, TNFRSF18, TP53, TP53INP1, TPX2, TRIM59, TSGA13, TSPAN8, TUBGCP6, USP26, ZBED3, ZFAND6
